# mucosa

Organism: Homo sapiens
Source: Harmonizome dataset GeneRIF Biological Term Annotations
Set type: biological term
Association: gene-biological term associations from literature-supported statements describing functions of genes
Measurement: association by literature curation

A membrane lining all body passages that communicate with the air, such as the respiratory and alimentary tracts, and having cells and associated glands that secrete mucus. (BRENDA Tissue and Enzyme Source Ontology, BTO_0000886)

Genes (522):
A2M, ABCB1, ABCC2, ABO, ACE2, ADGRB1, ADHFE1, ADIPOR1, ADM, ADRB2, AHR, AICDA, AIFM1, AKT1, ALCAM, ALPI, ANGPT1, ANGPT2, APC, APEX1, APLN, APOA1, APOA4, APOM, AQP1,
AQP3, AQP4, AR, ARHGDIA, ASIC1, ASIC2, ASIC3, ATM, ATP6V1C1, B2M, B4GALNT3, BCL2, BDNF, BIRC5, BMAL1, BMI1, BMP2, BPIFA1, BRAF, BRMS1, BSG, C3, C3AR1, C5, C5AR1,
CA1, CA12, CA13, CA2, CALB2, CALCA, CALML3, CAMP, CASP14, CASP3, CASP9, CAT, CAV1, CBX7, CCL17, CCL28, CCL5, CCL7, CCND1, CCP110, CCR5, CD14, CD163, CD209, CD24,
CD274, CD4, CD40, CD40LG, CD44, CD46, CD55, CD59, CD80, CD83, CD86, CD99, CDC6, CDH1, CDH3, CDK4, CDK6, CDKN1A, CDKN2A, CDKN2B, CDX1, CDX2, CFB, CFLAR, CFTR,
CHAF1A, CHGA, CHIA, CHIT1, CHRM3, CLCA1, CLCN2, CLCN3, CLDN2, CLDN3, CLDN4, CLDN5, CLDN7, CLOCK, CNDP2, CNR1, COL7A1, COMT, COPS5, CP, CPB2, CREB1, CRHR1, CRHR2, CRIPTO,
CSTA, CTCFL, CTNNB1, CTSS, CTTN, CXCL10, CXCL12, CXCL8, CXCL9, CXCR1, CXCR2, CXCR3, CXCR4, CYBB, CYP1B1, CYP2A6, CYP2A7, CYP2E1, CYSLTR1, DEFA5, DEFA6, DEFB4A, DICER1, DKK1, DKK3,
DROSHA, DSG1, DSG2, EBAG9, EFNB2, EFNB3, EGFR, EGLN1, EGLN2, EIF2S1, EIF4E, EMP1, ENPP2, EPCAM, ERBB2, ERBB3, ERBB4, ESR1, ESR2, ESRRA, EZR, F2R, F2RL1, FAAH, FAM162A,
FAS, FASLG, FASN, FFAR3, FGF2, FGF7, FLT4, FN1, FN3K, FOXP3, FPGS, FUT2, FUT3, FZD1, GAST, GATA4, GATA6, GDNF, GH1, GHRL, GJA1, GJB2, GJB6, GKN1, GKN2,
GLI1, GLO1, GLP1R, GPER1, GSTM1, GSTP1, GSTT1, GZMB, HEPH, HES1, HGF, HMGA2, HMGB1, HNF4A, HNRNPK, HOXA13, HPGD, HPSE, HRH4, HSD11B1, HSD11B2, HSD17B2, HSPB1, HTR2A, IDO1,
IFNG, IGF1, IGF1R, IGF2, IGFBP3, IL10, IL11, IL13, IL13RA2, IL15, IL15RA, IL17A, IL17C, IL17F, IL17RB, IL18, IL1A, IL1B, IL1RN, IL2, IL21, IL22, IL23A, IL24, IL25,
IL2RA, IL33, IL33R, IL4, IL5, IL6, IL7, IMP3, INPP5D, INS, IRF1, IRF2, IRX1, ITLN1, JAG1, JUP, KIR3DL1, KISS1, KIT, KRAS, KRT14, KRT20, KRT7, KRT8, LASP1,
LCN2, LEP, LEPR, LPAR1, LY96, LYZ, MAGEA1, MAL, MAPK1, MAPK14, MAS1, MCM2, MCM7, MDK, MED1, MGMT, MICA, MICB, MIF, MIR1287, MIR137, MIR143, MIR145, MIR146A, MIR147B,
MIR155, MIR203A, MIR205, MIR21, MIR212, MIR657, MKI67, MLH1, MLNR, MME, MMP1, MMP2, MMP3, MMP7, MMP9, MPO, MS4A1, MSH2, MST1R, MT-ND5, MTHFR, MTOR, MUC1, MUC13, MUC2,
MUC4, MUC5AC, MUC5B, MUC6, MUTYH, MYC, MYOD1, NAPSA, NCOR1, NCR1, NCR2, NDRG1, NES, NFKB1, NGF, NGFR, NKX2-3, NLRP3, NOD1, NOD2, NOS2, NOX1, NOX4, NPY, NPY1R,
NPY2R, NPY4R, NR1H4, NR3C1, NRAS, NUDT1, OCLN, ODC1, OGG1, OGN, OLFM4, OSM, P2RX7, PDCD4, PDGFA, PEBP1, PELP1, PER1, PER2, PGC, PGLYRP3, PIM1, PLAU, PLAUR, PLEC,
PLXNA1, POT1, POU5F1, PPARD, PPARG, PPM1D, PROM1, PSD, PTCRA, PTGDR2, PTGDS, PTGER2, PTGER3, PTGER4, PTGS1, PTGS2, PTHLH, PTP4A3, PTPN11, PTX3, RAC1, RAG1, RBPJ, REG1A, REG4,
RELA, RETNLB, RNASE3, RORC, RUNX3, S100A6, S100A8, S100A9, SAA1, SATB1, SCD, SCGB1A1, SDC4, SEL1L, SELENOP, SEMA3A, SEMA3F, SERPINB5, SERPINE1, SFRP2, SFRP5, SFTPA1, SFTPB, SFTPC, SFTPD,
SH3GLB1, SHH, SLC12A1, SLC14A1, SLC15A1, SLC16A1, SLC18A2, SLC19A1, SLC22A5, SLC38A1, SLC4A1, SLC4A2, SLC5A5, SLC6A4, SLCO1A2, SLPI, SMAD7, SMTN, SOCS1, SOCS3, SOD1, SOD2, SOD3, SOX2, SOX9,
SPP1, SPRR3, SRC, SSTR2, SSTR3, SSUH2, ST13, STAT3, STAT4, SYP, SYTL1, TAC1, TERC, TERT, TFF1, TFF2, TFF3, TFPI2, TGFB1, TGFB3, TGM2, TIAL1, TIMP1, TIMP4, TJP1,
TLR1, TLR2, TLR3, TLR4, TLR5, TLR9, TNF, TNFRSF11B, TNFRSF6B, TNFSF10, TNFSF13, TNFSF15, TNFSF4, TP53, TP53INP1, TP73, TPSAB1, TRA, TRADD, TRAF1, TREM1, TRG, TRPM8, TRPV1, TRPV4,
TSHZ1, TSLP, TWIST1, TXNRD1, UCN, UGT1A, USP22, VANGL1, VDR, VEGFA, VEGFC, VIM, VIP, VIPR1, WASF3, WIF1, WNT5A, XAF1, XDH, XIAP, XRCC1, ZEB1
